# adrenergic receptor signaling pathway involved in positive regulation of heart rate

Organism: Homo sapiens
Source: Harmonizome dataset GO Biological Process Annotations
Set type: biological process
Association: gene-biological process associations from curated gene annotations
Measurement: association by literature curation

An adrenergic receptor signaling pathway that contributes to an increase in frequency or rate of heart contraction. Binding of adrenalin or noradrenalin to a beta-adrenergic receptor on the surface of the signal-receiving cell results in the activation of an intracellular Gs protein. Gs activates adenylate cyclase to increase intracellular cyclic-AMP (cAMP) levels. cAMP binds directly to F-channels to allow an inward flow of sodium (known as funny current, or If current). The funny current is responsible for membrane depolarization and an increase in heart rate. (Gene Ontology, GO_0086024)

Genes (1):
PDE4D

Link: http://amigo.geneontology.org/amigo/term/GO:0086024
